Relations of Homo sapiens ALS2CL in curated interaction databases, through Pathway Commons

ALS2CL interacts with ALS2 (BioGRID) [PMID 33961781]; CFTR (IntAct) [PMID 29924966]; EEF1AKMT3 (IntAct/BioGRID) [PMID 32296183]; POTEF (BioGRID) [PMID 33961781]; RAB22A (IntAct/BioGRID) [PMID 32296183]; RAB31 (IntAct/BioGRID) [PMID 32296183]; RAB5A (BioGRID) [PMID 15388334]; RAB5C (IntAct/BioGRID) [PMID 32296183]; RSPH14 (IntAct/BioGRID) [PMID 32296183]; SAXO4 (IntAct/BioGRID) [PMID 32296183].